Organism: Homo sapiens
Source: miEAA, GO Annotations indirect mature

microRNAs (327):
hsa-let-7a-2-3p, hsa-let-7a-5p, hsa-let-7b-5p, hsa-let-7c-3p, hsa-let-7c-5p, hsa-let-7d-5p, hsa-let-7e-5p, hsa-let-7f-5p, hsa-let-7g-3p, hsa-let-7g-5p, hsa-let-7i-5p, hsa-miR-1-3p, hsa-miR-105-5p, hsa-miR-106a-5p, hsa-miR-106b-5p, hsa-miR-10a-5p, hsa-miR-10b-5p, hsa-miR-1207-5p, hsa-miR-1226-3p, hsa-miR-1227-5p, hsa-miR-1229-3p, hsa-miR-124-3p, hsa-miR-1247-3p, hsa-miR-1247-5p, hsa-miR-1249-5p,
hsa-miR-1252-5p, hsa-miR-125a-3p, hsa-miR-1262, hsa-miR-1264, hsa-miR-1270, hsa-miR-1276, hsa-miR-1277-5p, hsa-miR-1279, hsa-miR-128-1-5p, hsa-miR-128-2-5p, hsa-miR-1283, hsa-miR-129-5p, hsa-miR-1296-5p, hsa-miR-1303, hsa-miR-130a-3p, hsa-miR-130b-3p, hsa-miR-142-3p, hsa-miR-146a-5p, hsa-miR-146b-5p, hsa-miR-149-3p, hsa-miR-154-5p, hsa-miR-15b-5p, hsa-miR-17-5p, hsa-miR-1827, hsa-miR-185-3p,
hsa-miR-186-5p, hsa-miR-18a-5p, hsa-miR-18b-5p, hsa-miR-1909-3p, hsa-miR-191-5p, hsa-miR-19a-3p, hsa-miR-19b-3p, hsa-miR-202-3p, hsa-miR-20a-5p, hsa-miR-20b-3p, hsa-miR-20b-5p, hsa-miR-21-5p, hsa-miR-219a-2-3p, hsa-miR-219b-3p, hsa-miR-221-3p, hsa-miR-224-3p, hsa-miR-25-5p, hsa-miR-27a-5p, hsa-miR-2861, hsa-miR-296-5p, hsa-miR-301a-3p, hsa-miR-301b-3p, hsa-miR-302f, hsa-miR-3116, hsa-miR-3127-3p,
hsa-miR-3137, hsa-miR-3151-5p, hsa-miR-3153, hsa-miR-3174, hsa-miR-3179, hsa-miR-3182, hsa-miR-3190-3p, hsa-miR-3202, hsa-miR-328-5p, hsa-miR-331-3p, hsa-miR-33b-3p, hsa-miR-342-3p, hsa-miR-345-3p, hsa-miR-34a-5p, hsa-miR-3606-3p, hsa-miR-3613-3p, hsa-miR-3616-5p, hsa-miR-3622b-5p, hsa-miR-3658, hsa-miR-3666, hsa-miR-3674, hsa-miR-3679-3p, hsa-miR-3680-3p, hsa-miR-3686, hsa-miR-3689d,
hsa-miR-371a-5p, hsa-miR-371b-5p, hsa-miR-372-5p, hsa-miR-373-5p, hsa-miR-377-5p, hsa-miR-383-5p, hsa-miR-3911, hsa-miR-3919, hsa-miR-3920, hsa-miR-3934-5p, hsa-miR-3973, hsa-miR-424-3p, hsa-miR-4252, hsa-miR-4261, hsa-miR-4278, hsa-miR-4282, hsa-miR-4287, hsa-miR-4295, hsa-miR-4311, hsa-miR-4423-5p, hsa-miR-4428, hsa-miR-4447, hsa-miR-4458, hsa-miR-4469, hsa-miR-4472,
hsa-miR-4492, hsa-miR-4498, hsa-miR-4500, hsa-miR-4505, hsa-miR-450a-1-3p, hsa-miR-450b-5p, hsa-miR-4522, hsa-miR-4525, hsa-miR-4535, hsa-miR-454-3p, hsa-miR-454-5p, hsa-miR-455-3p, hsa-miR-4641, hsa-miR-4649-3p, hsa-miR-4672, hsa-miR-4683, hsa-miR-4685-3p, hsa-miR-4694-3p, hsa-miR-4695-5p, hsa-miR-4701-3p, hsa-miR-4707-3p, hsa-miR-4709-5p, hsa-miR-4716-3p, hsa-miR-4717-5p, hsa-miR-4722-5p,
hsa-miR-4723-5p, hsa-miR-4728-5p, hsa-miR-4729, hsa-miR-4732-5p, hsa-miR-4735-5p, hsa-miR-4738-3p, hsa-miR-4738-5p, hsa-miR-4747-5p, hsa-miR-4750-5p, hsa-miR-4753-5p, hsa-miR-4763-3p, hsa-miR-4772-5p, hsa-miR-4775, hsa-miR-4776-5p, hsa-miR-4781-3p, hsa-miR-4786-3p, hsa-miR-4793-3p, hsa-miR-4795-5p, hsa-miR-4802-5p, hsa-miR-483-5p, hsa-miR-484, hsa-miR-485-5p, hsa-miR-486-3p, hsa-miR-488-3p, hsa-miR-493-5p,
hsa-miR-5001-5p, hsa-miR-5007-3p, hsa-miR-5009-3p, hsa-miR-5010-5p, hsa-miR-507, hsa-miR-510-3p, hsa-miR-515-3p, hsa-miR-5186, hsa-miR-5196-5p, hsa-miR-5197-5p, hsa-miR-519a-3p, hsa-miR-519b-3p, hsa-miR-519c-3p, hsa-miR-519d-3p, hsa-miR-519e-3p, hsa-miR-520g-3p, hsa-miR-520h, hsa-miR-522-3p, hsa-miR-526b-3p, hsa-miR-539-5p, hsa-miR-541-3p, hsa-miR-548ac, hsa-miR-548ad-3p, hsa-miR-548as-3p, hsa-miR-548av-3p,
hsa-miR-548az-5p, hsa-miR-548bb-3p, hsa-miR-548d-3p, hsa-miR-548g-3p, hsa-miR-548h-3p, hsa-miR-548t-5p, hsa-miR-548z, hsa-miR-557, hsa-miR-5584-5p, hsa-miR-5590-5p, hsa-miR-5680, hsa-miR-5696, hsa-miR-5698, hsa-miR-573, hsa-miR-577, hsa-miR-5787, hsa-miR-583, hsa-miR-590-3p, hsa-miR-595, hsa-miR-607, hsa-miR-6073, hsa-miR-6076, hsa-miR-6085, hsa-miR-6086, hsa-miR-6134,
hsa-miR-615-3p, hsa-miR-615-5p, hsa-miR-616-5p, hsa-miR-620, hsa-miR-6499-3p, hsa-miR-6501-5p, hsa-miR-6507-3p, hsa-miR-651-3p, hsa-miR-6513-3p, hsa-miR-6514-3p, hsa-miR-6515-5p, hsa-miR-6516-5p, hsa-miR-654-5p, hsa-miR-655-5p, hsa-miR-658, hsa-miR-661, hsa-miR-665, hsa-miR-6721-5p, hsa-miR-6722-3p, hsa-miR-6724-5p, hsa-miR-6732-5p, hsa-miR-6733-5p, hsa-miR-6736-5p, hsa-miR-6739-5p, hsa-miR-6746-5p,
hsa-miR-6748-5p, hsa-miR-6751-5p, hsa-miR-6752-3p, hsa-miR-6752-5p, hsa-miR-6756-3p, hsa-miR-6756-5p, hsa-miR-6757-3p, hsa-miR-6761-3p, hsa-miR-6762-5p, hsa-miR-6766-5p, hsa-miR-6768-3p, hsa-miR-6768-5p, hsa-miR-6769a-5p, hsa-miR-6769b-5p, hsa-miR-6771-3p, hsa-miR-6771-5p, hsa-miR-6773-5p, hsa-miR-6780b-3p, hsa-miR-6785-5p, hsa-miR-6789-5p, hsa-miR-6794-5p, hsa-miR-6797-3p, hsa-miR-6797-5p, hsa-miR-6798-5p, hsa-miR-6801-3p,
hsa-miR-6803-5p, hsa-miR-6804-5p, hsa-miR-6805-5p, hsa-miR-6807-5p, hsa-miR-6808-5p, hsa-miR-6810-3p, hsa-miR-6813-5p, hsa-miR-6824-5p, hsa-miR-6825-5p, hsa-miR-6826-3p, hsa-miR-6832-5p, hsa-miR-6833-5p, hsa-miR-6835-5p, hsa-miR-6840-3p, hsa-miR-6842-5p, hsa-miR-6845-5p, hsa-miR-6851-5p, hsa-miR-6867-3p, hsa-miR-6870-5p, hsa-miR-6881-5p, hsa-miR-6883-3p, hsa-miR-6883-5p, hsa-miR-6884-5p, hsa-miR-6885-5p, hsa-miR-6888-5p,
hsa-miR-6890-5p, hsa-miR-6893-5p, hsa-miR-6894-3p, hsa-miR-7-5p, hsa-miR-7110-5p, hsa-miR-7111-5p, hsa-miR-7113-3p, hsa-miR-7150, hsa-miR-7162-3p, hsa-miR-744-3p, hsa-miR-762, hsa-miR-764, hsa-miR-766-3p, hsa-miR-769-5p, hsa-miR-7703, hsa-miR-7704, hsa-miR-7847-3p, hsa-miR-7853-5p, hsa-miR-7854-3p, hsa-miR-877-3p, hsa-miR-9-5p, hsa-miR-921, hsa-miR-92a-2-5p, hsa-miR-92a-3p, hsa-miR-93-5p,
hsa-miR-940, hsa-miR-98-5p

microRNA set: histone monoubiquitination (GO:0010390)
